Organism: Gallus gallus
Source: Gene Ontology annotations
Aspect: cellular component
Evidence codes: IBA biological aspect of ancestor; IEA electronic annotation; ISS sequence or structural similarity

Genes annotated directly (9):
- TMEM230 (transmembrane protein 230): located in, ISS; IEA
- STX8 (syntaxin 8): is active in, IEA | located in, IEA
- MFSD12 (major facilitator superfamily domain containing 12): part of, IEA
- CLEC16A (C-type lectin domain family 16 member A): colocalizes with, IBA
- MAPKAP1 (mitogen-activated protein kinase associated protein 1): is active in, ISS; IEA
- STK11 (serine/threonine kinase 11): is active in, IEA | located in, IEA
- CHMP2B (charged multivesicular body protein 2B): colocalizes with, IEA
- WDR48 (WD repeat domain 48): located in, ISS; IEA
- ELAPOR1 (endosome-lysosome associated apoptosis and autophagy regulator 1): colocalizes with, IBA; IEA

Genes annotated directly: located in, IEA (76):
VPS18, VPS33B, SMO, ATP7A, SPG11, CD63, A0A8V0ZT76, LAMP1, CTNS, STARD3, BACE1, MAGI2, LRAT, RAPGEF2, ZFYVE26, DYSF, MAP2K2, OSBPL1A, UNC13D, RILP, UHRF1BP1, CLTCL1, SPPL2A, APOA5, NBR1,
LAMTOR3, LOC431003, LAMP2, ATG9A, KCMF1, EXOC8, LAMP5, VPS33A, RASEF, VPS13C, PLEKHM1, MICALL1, SLC30A3, MAP2K1, LGMN, KCNQ1, VPS16, CHID1, SLC30A2, ABCA3, SLC31A1, SLC9A6, ATP13A2, ECPAS, A0A8V0ZVA9,
NTRK1, SRC, CD74, CHMP3, PSEN2, SDF4, VPS4A, MTM1, VIPAS39, ATP7B, TMEM9, MCOLN1, TCIRG1, CXCR4, ASTN2, SLC30A4, PCSK9, RNF128, RAB27A, HTT, ATP9A, RMC1, VPS36, HSPA8, NMNAT2,
UVRAG

Genes annotated directly: is active in, IEA (4):
TMEM163, PRKAA2, AXIN1, CD2AP

Genes annotated directly: is active in, IBA | located in, IEA (22):
ABCA5, ANKRD13A, ANKRD13B, ANKRD27, AP5M1, CST7, DENND10, FYCO1, IGF2R, M6PR, MVB12B, NSG1, PIK3R4, RAB7A, RAB7B, RUBCN, SNX14, SNX16, TMEM192, TMEM59, VPS35, VPS41

Genes annotated directly: is active in, IBA (9):
A0A8V0XQV0, ANKRD13D, CLCN7, HMP19, RAB38, RNF149, RUFY4, TTPA, VPS8

Further genes annotated to more specific terms (100):
- A0A8V0X9R3
- ABCB6 (ATP binding cassette subfamily B member 6)
- ABHD6 (abhydrolase domain containing 6)
- ANXA6 (annexin A6)
- ARL8A (ADP ribosylation factor like GTPase 8A)
- ARL8B (ADP ribosylation factor like GTPase 8B)
- ARL8BL (ADP-ribosylation factor-like 8B-like)
- ATP10B (ATPase phospholipid transporting 10B (putative))
- ATP13A3 (ATPase 13A3)
- ATP13A4 (ATPase 13A4)
- ATP13A5 (ATPase 13A5)
- B2M (beta-2-microglobulin)
- BLB1 (major histocompatibility complex Y, class II beta BLB1)
- BLB2 (Major histocompatibility complex class II beta chain BLB2, (similar to HLA class II, D beta chain))
- BLOC1S6 (biogenesis of lysosomal organelles complex 1 subunit 6)
- CCZ1 (CCZ1 vacuolar protein trafficking and biogenesis associated homolog (S. cerevisiae))
- CDC50A (cell division cycle 50 P4-ATPase accessory subunit A)
- CDIP1 (cell death-inducing p53 target 1)
- CHMP1A (charged multivesicular body protein 1A)
- CHMP1B (charged multivesicular body protein 1B)
- CHMP2A (charged multivesicular body protein 2A)
- CHMP4B (charged multivesicular body protein 4B)
- CHMP4C (charged multivesicular body protein 4C)
- CHMP5 (charged multivesicular body protein 5)
- CHMP6 (charged multivesicular body protein 6)
- CHMP7 (charged multivesicular body protein 7)
- CLCN3 (chloride voltage-gated channel 3)
- CYB561A3 (cytochrome b561 family member A3)
- DMA (major histocompatibility complex B, class II alpha chain DMA)
- DMB1 (major histocompatibility complex B, class II beta chain DMB1)
- DMB2 (major histocompatibility complex B, class II beta chain DMB2)
- EGFR (epidermal growth factor receptor)
- ENTREP1 (endosomal transmembrane epsin interactor 1)
- GFRA1 (GDNF family receptor alpha 1)
- GPR65 (G protein-coupled receptor 65)
- HGS (hepatocyte growth factor-regulated tyrosine kinase substrate)
- LAMP3 (lysosomal associated membrane protein 3)
- LAMTOR1
- LAMTOR2
- LAPTM4A (lysosomal protein transmembrane 4 alpha)
- LAPTM4B (lysosomal protein transmembrane 4 beta)
- LITAF (lipopolysaccharide induced TNF factor)
- LOC107054634 (lipopolysaccharide-induced tumor necrosis factor-alpha factor homolog)
- LRRK2 (leucine rich repeat kinase 2)
- MARCHF8 (membrane associated ring-CH-type finger 8)
- MBL2 (mannose binding lectin 2)
- MHCY2B1 (major histocompatibility complex Y, class II beta 1)
- MHCY2B2 (major histocompatibility complex Y, class II beta 2)
- MHCY2B7 (major histocompatibility complex Y, class II beta 7)
- MON1A (MON1 homolog A, secretory trafficking associated)
- MREG (melanoregulin)
- MVB12A (multivesicular body subunit 12A)
- MYOF (myoferlin)
- NEDD4 (NEDD4 E3 ubiquitin protein ligase)
- NEDD4L (NEDD4 like E3 ubiquitin protein ligase)
- NOTCH1 (notch 1)
- NPC1 (NPC intracellular cholesterol transporter 1)
- P23068
- PIKFYVE (phosphoinositide kinase, FYVE-type zinc finger containing)
- PIP4P1 (phosphatidylinositol-4,5-bisphosphate 4-phosphatase 1)
- PLD1 (phospholipase D1)
- PLD3 (phospholipase D family member 3)
- PMEL (premelanosome protein)
- PRKAR1A (protein kinase cAMP-dependent type I regulatory subunit alpha)
- RAB11A (RAB11A, member RAS oncogene family)
- RAB39A (RAB39A, member RAS oncogene family)
- RNF13 (ring finger protein 13)
- SFTPA1 (surfactant protein A1)
- SFTPA2 (surfactant protein A2)
- SLC11A1 (solute carrier family 11 member 1)
- SLC11A2 (solute carrier family 11 member 2)
- SLC1A1 (solute carrier family 1 member 1)
- SLC29A3 (solute carrier family 29 member 3)
- SLC31A2 (solute carrier family 31 member 2)
- SLC38A9 (solute carrier family 38 member 9)
- SLC9A8 (solute carrier family 9 member A8)
- SNF8 (SNF8, ESCRT-II complex subunit)
- SORL1 (sortilin related receptor 1)
- STARD3NL (STARD3 N-terminal like)
- STEAP3 (STEAP3 metalloreductase)
- STX11 (syntaxin 11)
- TMEM106B (transmembrane protein 106B)
- TMEM55A (transmembrane protein 55A)
- TPCN2 (two pore segment channel 2)
- TPT1 (tumor protein, translationally-controlled 1)
- TSPAN15 (tetraspanin 15)
- TSPAN15L (tetraspanin 15 like)
- UBXN6 (UBX domain protein 6)
- VAMP7 (vesicle associated membrane protein 7)
- VOPP1 (vesicular, overexpressed in cancer, prosurvival protein 1)
- VPS11 (VPS11 core subunit of CORVET and HOPS complexes)
- VPS37A (VPS37A subunit of ESCRT-I)
- VPS37B (VPS37B subunit of ESCRT-I)
- VPS37C (VPS37C subunit of ESCRT-I)
- VPS37D (VPS37D subunit of ESCRT-I)
- VPS4B (vacuolar protein sorting 4 homolog B)
- VTA1 (vesicle trafficking 1)
- VTI1B (vesicle transport through interaction with t-SNAREs 1B)
- WDR81 (WD repeat domain 81)
- WDR91 (WD repeat domain 91)

GO term: late endosome
A prelysosomal endocytic organelle differentiated from early endosomes by lower lumenal pH and different protein composition. Late endosomes are more spherical than early endosomes and are mostly juxtanuclear, being concentrated near the microtubule organizing center.
Identifier: GO:0005770
Synonyms: prevacuolar compartment
Parent terms: is a endosome
Child terms with annotated genes: multivesicular body (40); late endosome membrane (117); Mon1-Ccz1 complex (3)
